NADP phosphatase activity
Xenopus laevis, Gene Ontology annotations

Catalysis of the reaction: H2O + NADP+ = NAD+ + phosphate.

Identifier: GO:0019178
Parent terms: is a phosphatase activity
Aspect: molecular function
Evidence codes: IEA electronic annotation; ISS sequence or structural similarity

Genes annotated directly (1):
- noct.L (nocturnin L homeolog): enables, ISS; IEA
